Organism: Homo sapiens
Source: MSigDB 2026.2.Hs, GO biological process

Members (6):
FRS2, PTN, PTPRD, PTPRF, PTPRU, TRIO

Gene list: GOBP_CELL_SURFACE_RECEPTOR_PROTEIN_TYROSINE_PHOSPHATASE_SIGNALING_PATHWAY
cell surface receptor protein tyrosine phosphatase signaling pathway
Exact source: GO:0007185
